LINC02173
Homo sapiens, Enrichr library lncHUB lncRNA Co-Expression

Set type: genes whose expression correlates most with the named gene across public RNA-seq samples
Resource: https://amp.pharm.mssm.edu/lnchub/

Genes (100):
AP2S1, ATP5F1D, ATRIP, AURKAIP1, BCL7C, BOLA2-SMG1P6, BOLA2B, BORCS6, BRMS1, C11orf98, C1QA, C20orf141, CARD9, CATSPER1, CATSPERH, CATSPERZ, CCDC116, CCDC83, CCDC85B, CDC26, CDC42EP2, CDY1B, CHRNE, CIMIP2C, COPS9,
DEFB134, DNLZ, ELOB, EMC6, ESPNL, EXOSC4, FAM174C, FAM209B, FDX2, FKBPL, GADD45GIP1, HBQ1, HSFX3, HTRA3, IFI27L2, INAFM1, KRTAP2-3, LAMTOR2, LAMTOR4, LBHD1, LENG1, LSMEM2, MFSD2B, MRPL23, MRPL27,
MRPL52, MRPL54, NAA10, NAA38, NOSIP, NR2C2AP, NUDT14, OR10G6, OR10H4, OR2J2, OR2T1, OR6B1, PI16, PMFBP1, PSMB6, PSMC1, PSMG3, PTTG2, QTGAL, RBAK-RBAKDN, RFXANK, RNF181, ROMO1, RP9, RPL27A,
RPL36, RPS28, RPSA, RSPH9, SAC3D1, SDHAF1, SF3B5, SH2D7, SIRT6, SLX9, STX8, SURF2, TAS2R16, TEX48, TFPT, TGFBR3L, TMEM239, TMSB10, TNNI3, TRPM2, TSSC4, WRAP53, ZNF593, ZNF622, ZNF784
